GO term: tricarboxylic acid transmembrane transport
Species: Rattus norvegicus
Database: Gene Ontology annotations
Description: The process in which a tricarboxylic acid is transported across a membrane.
Identifier: GO:0035674
Synonyms: tricarboxylic acid membrane transport
Parent terms: is a tricarboxylic acid transport; is a carboxylic acid transmembrane transport
Child terms with annotated genes: mitochondrial tricarboxylic acid transmembrane transport (1)
Aspect: biological process
Evidence codes: IEA electronic annotation

Genes annotated directly (2):
- Sfxn3 (sideroflexin 3): involved in, IEA
- Slc13a5 (solute carrier family 13 member 5): involved in, IEA

Further genes annotated to more specific terms (1):
Slc25a1
